Organism: Homo sapiens
Source: Enrichr library DepMap WG CRISPR Screens Broad CellLines 2019
Set type: genes whose CRISPR knockout reduces the fitness of a cancer cell line
Resource: https://depmap.org/

Genes (306):
WHAMM, CPAMD8, EPC2, TFPT, ST20, OGA, CS, TAF1A, NAA40, PLEKHN1, NAGLU, TRMT61A, DND1, TAF12, BRD8, LAMTOR1, ARMH1, OSBP, MEMO1, KDSR, HERC2, H2AC18, TYMS, LSM10, SYNCRIP,
KRTAP4-7, RNASEH2A, BOLA2, BET1, SLC39A10, TFAP2A, SAMD4A, TDP2, MZF1, PIGS, SLC2A1, NRAS, DDX19B, CARM1, C19orf25, ABCG1, KDM4A, CRAMP1, DTD2, ELOA, H1-4, ETV5, CDK4, NSUN4, CTDNEP1,
ATP5MG, RAF1, CEP68, TRIT1, LIMS1, SLC25A22, XPOT, ARHGAP11A, SETD5, BRD2, MYCBP, SLC25A1, RB1CC1, DOCK7, WDR54, H2BC18, TAF4, C12orf56, AMD1, CDK12, OVGP1, LEO1, ANKRD54, UGP2, DPPA5,
ZNHIT1, ARPC2, PGLS, EIF2AK4, IFNLR1, SLX1A, PKN2, COG7, OR4N2, FZR1, RBM15, NUPR2, NPIPA5, GPHRA, SOCS3, ABT1, TSC22D2, KMT2D, MED25, PMM2, SUDS3, STT3A, ACLY, DPM3, TUBA4A,
ZNF335, IPO5, MRPL46, ARHGAP11B, GPI, FBXO42, ATG9A, PPIAL4D, PPME1, CHCHD3, YWHAZ, RAD1, ELP4, KRT17, RMND5A, MOK, CTBP2, SSB, KRTAP5-9, TFAP4, EMC6, OGFR, ASF1B, RPL26L1, SOX10,
CRTC2, FBXO47, GOLGA6L6, TLK2, ACOT12, CCP110, H2BC15, WDTC1, PALB2, RHOA, UBE3D, WASHC3, KIF18B, MTRNR2L1, UBIAD1, TMEM167A, UBE4B, SHOC2, HS6ST1, ASF1A, TMEM240, NDUFB7, DPH1, ESPN, OR4N4,
TBX2, CENPP, ICMT, KIF2C, KNTC1, CCND3, SYNPO2L, PRODH, SYVN1, DPPA3, RRAGA, ZBTB7A, EPSTI1, BRAT1, ANKMY2, ARMC6, DMRTA2, VDAC2, RNF31, STT3B, MEAF6, PPM1G, DIDO1, WWTR1, REXO2,
COG5, SP2, MAP3K7, COP1, UCHL5, ALG8, ALG12, MCM10, YPEL1, KMT2B, LUC7L2, AHR, DERL2, GEMIN2, SPDYE1, PRAMEF5, ANKRD11, GPR137, WDR83OS, POLE3, PGP, EMC2, ASNS, ATXN7L3, MCRS1,
PDS5A, MRPL23, DLG4, COG6, USP19, UBE2Z, CEP97, SMARCA4, SRSF4, ZNF506, MATR3, POTEC, WDR48, NEMF, MEN1, MGAT1, DPH5, FASN, PTPRU, ELMO2, DNM1, YTHDF2, NSMCE4A, HNRNPCL1, APC,
QRICH1, FDX1, PPP2R2A, PEF1, BCL2L2, OST4, NBPF15, VPS72, TYW1B, TUBD1, CSH2, CBLN1, EGLN1, TEPSIN, GPR61, CEP152, SCO1, UBE2G2, DET1, ZC3H10, CTU1, FDX2, BPTF, ACTR3, TNS3,
FOXL2, POC1A, SOX9, LCMT1, RSU1, KAT7, H3-5, RNF145, TMEM82, LTB4R2, ACTR5, ATP5MC1, MINDY2, FH, XYLT2, AHCYL1, ITGAV, ST13, TMEM208, ILK, OGDH, COXFA4, SEPHS1, DLG5, SUCO,
HTR7, NDUFS8, HCRTR1, DOLPP1, GABPB1, TBC1D3F, AP1G2, ZNF143, INTS12, TVP23C, TFAP2C, RBM4, DNMT1, MIMS1, PIGH, TAF13, RPUSD3, ZNF133, SGPP1, SLX9, GCFC2, DPH2, HOMER3, CD2BP2, NDUFS3,
RPL13A, ADAT3, CHD1, CD101, RFFL, TAF3

Gene list: Hs 944.T
